Set: RNA polymerase core enzyme binding (GO:0043175)
Species: Caenorhabditis elegans
Database: WormEnrichr library GO Molecular Function AutoRIF
Set type: genes linked to the term through PubMed papers that mention both

Genes (11):
drh-3, ego-1, gld-2, gld-3, mec-8, prp-8, rnp-8, rsr-2, smu-2, unc-52, wago-1
